RHCE (Homo sapiens): relations recorded in MSigDB transcription factor motif sets

RHCE has its expression controlled by E2F1; GATA1; GATA3; RB1; SMAD1; TFDP1.